Phenotype: Elevated circulating hepatic transaminase concentration
Species: Homo sapiens
Database: Human Phenotype Ontology gene annotations
Description: Elevations of the levels of SGOT and SGPT in the serum. SGOT (serum glutamic oxaloacetic transaminase) and SGPT (serum glutamic pyruvic transaminase) are transaminases primarily found in the liver and heart and are released into the bloodstream as the result of liver or heart damage. SGOT and SGPT are used clinically mainly as markers of liver damage.
Identifier: HP:0002910
Synonyms: Abnormal liver enzymes; Abnormal liver function; Abnormal liver function tests; Elevated circulating hepatic transaminase activity; Elevated liver enzymes; Elevated serum transaminases
Parent terms: is a Abnormal circulating hepatic transaminase concentration
Child terms with annotated genes: Elevated serum transaminases during infections (2); Elevated circulating aspartate aminotransferase concentration (97); Elevated circulating alanine aminotransferase concentration (93); Abnormal liver function tests during pregnancy (2)

Genes with this phenotype in their diseases (310):
- ACAD9: Acyl-CoA dehydrogenase 9 deficiency (ORPHA:99901, frequent); acyl-CoA dehydrogenase 9 deficiency (OMIM:611126)
- MKKS: Bardet-Biedl syndrome (ORPHA:110, frequent)
- TFR2: TFR2-related hemochromatosis (ORPHA:225123, frequent); hemochromatosis type 3 (OMIM:604250, 5/7)
- DGUOK: mitochondrial DNA depletion syndrome 3 (hepatocerebral type) (OMIM:251880); portal hypertension, noncirrhotic (OMIM:617068, 1/8)
- KRAS: Familial pancreatic carcinoma (ORPHA:1333, occasional)
- HJV: HJV or HAMP-related hemochromatosis (ORPHA:79230, frequent)
- RAG1: T-B-NK+  severe combined immunodeficiency due to complete RAG1/2 deficiency (ORPHA:331206, occasional)
- HFE: Cystic fibrosis (ORPHA:586, occasional); hemochromatosis type 1 (OMIM:235200)
- CFTR: Cystic fibrosis (ORPHA:586, occasional)
- LBR: Reynolds Syndrome (OMIM:613471)
- SDHD: Carcinoid syndrome (ORPHA:100093, occasional)
- RABL3: Familial pancreatic carcinoma (ORPHA:1333, occasional)
- CDKN2A: Familial pancreatic carcinoma (ORPHA:1333, occasional)
- MVK: mevalonic aciduria (OMIM:610377, 1/1)
- BCS1L: mitochondrial complex III deficiency nuclear type 1 (OMIM:124000, 2/2)
- ALPK3: cardiomyopathy, familial hypertrophic 27 (OMIM:618052, 1/1)
- CEP19: Bardet-Biedl syndrome (ORPHA:110, frequent)
- DDOST: DDOST-CDG (ORPHA:300536, very frequent)
- CSPP1: Joubert syndrome with Jeune asphyxiating thoracic dystrophy (ORPHA:397715, occasional)
- DCTN4: Cystic fibrosis (ORPHA:586, occasional)
- SRP54: neutropenia, severe congenital, 8, autosomal dominant (OMIM:618752, 1/3); Shwachman-Diamond syndrome 1 (OMIM:260400)
- HMGCL: 3-hydroxy-3-methylglutaric aciduria (ORPHA:20, frequent)
- HNF4A (hepatocyte nuclear factor 4 alpha): Fanconi renotubular syndrome 4 with maturity-onset diabetes of the young (OMIM:616026, 1/1); Congenital hyperinsulinism due to HNF4A deficiency (ORPHA:263455, very frequent)
- COG6: COG6-congenital disorder of glycosylation (OMIM:614576, 9/9)
- FARSB: Rajab interstitial lung disease with brain calcifications 1 (OMIM:613658, 3/6)
- LZTFL1 (leucine zipper transcription factor like 1): Bardet-Biedl syndrome (ORPHA:110, frequent)
- CLPB: 3-methylglutaconic aciduria-neonatal cataract-neurologic involvement-congenital neutropenia syndrome (ORPHA:445038, occasional)
- CEP164: nephronophthisis 15 (OMIM:614845, 1/7)
- AP1S3: Generalized pustular psoriasis (ORPHA:247353, occasional)
- LDB3 (LIM domain binding 3): cardiomyopathy, dilated, 2l (OMIM:621237, 1/1)
- ACSL5: diarrhea 13 (OMIM:620357, 5/5)
- KIAA0586: Joubert syndrome with Jeune asphyxiating thoracic dystrophy (ORPHA:397715, occasional)
- C1QBP: combined oxidative phosphorylation deficiency 33 (OMIM:617713, 1/4)
- PHKG2: Glycogen storage disease due to liver phosphorylase kinase deficiency (ORPHA:264580, very frequent); glycogen storage disease IXc (OMIM:613027, 4/5)
- TWNK: Autosomal dominant progressive external ophthalmoplegia (ORPHA:254892, very rare)
- OTC: Ornithine transcarbamylase deficiency (ORPHA:664, frequent)
- CYC1: mitochondrial complex III deficiency nuclear type 6 (OMIM:615453, 2/2)
- ABCG8: Sitosterolemia (ORPHA:2882, frequent)
- ATP6AP2: congenital disorder of glycosylation, type IIr (OMIM:301045)
- RACGAP1: Congenital dyserythropoietic anemia type III (ORPHA:98870, occasional)
- BBS1: Bardet-Biedl syndrome (ORPHA:110, frequent)
- UQCRC2: mitochondrial complex III deficiency nuclear type 5 (OMIM:615160)
- OTUD5: multiple congenital anomalies-neurodevelopmental syndrome, X-linked (OMIM:301056, 2/10)
- SCAPER: Bardet-Biedl syndrome (ORPHA:110, frequent)
- HSD17B4: d-bifunctional protein deficiency (OMIM:261515, 2/2)
- CILK1: Cranioectodermal dysplasia 6 (OMIM:621337, 5/5)
- DLD: Pyruvate dehydrogenase E3 deficiency (ORPHA:2394, frequent); pyruvate dehydrogenase E3 deficiency (OMIM:246900, 1/1)
- MPV17: Charcot-Marie-Tooth disease, axonal, type 2EE (OMIM:618400)
- ABCD1: CADDS (ORPHA:369942, occasional)
- IFIH1: Aicardi-Goutières syndrome (ORPHA:51, frequent)
- AMACR: Congenital bile acid synthesis defect type 4 (ORPHA:79095, occasional); congenital bile acid synthesis defect 4 (OMIM:214950)
- IKZF1: Stevens-Johnson syndrome (ORPHA:36426, occasional)
- SMAD4: Familial pancreatic carcinoma (ORPHA:1333, occasional)
- ATP6AP1: immunodeficiency 47 (OMIM:300972, 13/13)
- VPS33B: arthrogryposis, renal dysfunction, and cholestasis 1 (OMIM:208085)
- PEX19: peroxisome biogenesis disorder 12A (Zellweger) (OMIM:614886, 1/1)
- MT-CO1: Genetic recurrent myoglobinuria (ORPHA:99845, frequent)
- VMA12: TMEM199-CDG (OMIM:616829, 4/4)
- CBS: Homocystinuria due to cystathionine beta-synthase deficiency (ORPHA:394, occasional)
- ACADVL: Very long chain acyl-CoA dehydrogenase deficiency (ORPHA:26793, occasional)
- AHCY (adenosylhomocysteinase): S-adenosylhomocysteine hydrolase deficiency (ORPHA:88618, very frequent)
- TMEM67: COACH syndrome 1 (OMIM:216360, 9/12); Joubert syndrome with hepatic defect (ORPHA:1454, very frequent); Senior-Boichis syndrome (ORPHA:84081, frequent)
- RNASEH2C: Aicardi-Goutières syndrome (ORPHA:51, frequent); Aicardi-Goutieres syndrome 3 (OMIM:610329)
- FAN1: karyomegalic interstitial nephritis (OMIM:614817, 5/9)
- DMD: Becker muscular dystrophy (ORPHA:98895, frequent)
- SP110: Hepatic veno-occlusive disease-immunodeficiency syndrome (ORPHA:79124, occasional)
- WDPCP (WD repeat containing planar cell polarity effector): Bardet-Biedl syndrome (ORPHA:110, frequent)
- EDNRA: Cystic fibrosis (ORPHA:586, occasional)
- PTPMT1: neurodevelopmental disorder with ataxia and brain abnormalities (OMIM:621199, 1/6)
- BBS5: Bardet-Biedl syndrome (ORPHA:110, frequent)
- POLG: Mitochondrial neurogastrointestinal encephalomyopathy (ORPHA:298, frequent); mitochondrial DNA depletion syndrome 4a (OMIM:203700, 1/3); Autosomal dominant progressive external ophthalmoplegia (ORPHA:254892, very rare)
- BBS10: Bardet-Biedl syndrome (ORPHA:110, frequent)
- MED12: cholestasis-pigmentary retinopathy-cleft palate syndrome (OMIM:301068, 1/4)
- GUK1: mitochondrial DNA depletion syndrome-21 (OMIM:621071, 3/4)
- SLC25A4: Autosomal dominant progressive external ophthalmoplegia (ORPHA:254892, very rare)
- LARS1: infantile liver failure syndrome 1 (OMIM:615438)
- ALMS1: Alstrom syndrome (OMIM:203800); Alström syndrome (ORPHA:64, frequent)
- FBXL4: mitochondrial DNA depletion syndrome 13 (OMIM:615471, occasional)
- RNU7-1: Aicardi-Goutières syndrome (ORPHA:51, frequent); Aicardi-Goutieres syndrome 9 (OMIM:619487, 4/16)
- YARS2: myopathy, lactic acidosis, and sideroblastic anemia 2 (OMIM:613561, occasional)
- LIG3: Mitochondrial neurogastrointestinal encephalomyopathy (ORPHA:298, frequent)
- AGPAT2: congenital generalized lipodystrophy type 1 (OMIM:608594)
- STEAP3: Severe congenital hypochromic anemia with ringed sideroblasts (ORPHA:300298, frequent)
- LPIN1: Genetic recurrent myoglobinuria (ORPHA:99845, frequent)
- VMA22: CCDC115-CDG (OMIM:616828, 5/5)
- FOCAD: liver disease, severe congenital (OMIM:619991, 10/14)
- GLRX5: sideroblastic anemia 3 (OMIM:616860)
- COG7: COG7-CDG (ORPHA:79333, very frequent)
- AKR1D1: Congenital bile acid synthesis defect type 2 (ORPHA:79303, frequent); congenital bile acid synthesis defect 2 (OMIM:235555)
- DOLK: DK1-CDG (ORPHA:91131, frequent)
- TULP3: hepatorenocardiac degenerative fibrosis (OMIM:619902, 10/15)
- CAVIN1: congenital generalized lipodystrophy type 4 (OMIM:613327)
- NBAS: infantile liver failure syndrome 2 (OMIM:616483)
- WDR35: cranioectodermal dysplasia 2 (OMIM:613610)
- CFI: HELLP syndrome (ORPHA:244242, obligate)
- ZNFX1: immunodeficiency 91 and hyperinflammation (OMIM:619644, 12/15)
- BCAP31 (B cell receptor associated protein 31): CADDS (ORPHA:369942, occasional)
- LSM11: Aicardi-Goutières syndrome (ORPHA:51, frequent)
- BBIP1: Bardet-Biedl syndrome (ORPHA:110, frequent)
- GYS2: Glycogen storage disease due to hepatic glycogen synthase deficiency (ORPHA:2089, occasional)
- GPD1: transient infantile hypertriglyceridemia and hepatosteatosis (OMIM:614480, 10/10)
- BORCS8: neurodegeneration, infantile-onset, with optic atrophy and brain abnormalities (OMIM:620987, 1/3)
- RNASEH2A: Aicardi-Goutières syndrome (ORPHA:51, frequent); Aicardi-Goutieres syndrome 4 (OMIM:610333)
- IL18BP: hepatitis, fulminant viral, susceptibility to (OMIM:618549, 1/1)
- SLC9A3: Cystic fibrosis (ORPHA:586, occasional)
- SUCLG1: Fatal infantile lactic acidosis with methylmalonic aciduria (ORPHA:17, frequent)
- ABHD5: Neutral lipid storage disease with ichthyosis (ORPHA:98907, frequent)
- TCF4: Primary sclerosing cholangitis (ORPHA:171, frequent)
- AMOTL1: craniofaciocardiohepatic syndrome (OMIM:621192, 4/4)
- MT-CO3: Genetic recurrent myoglobinuria (ORPHA:99845, frequent)
- IFT27 (intraflagellar transport 27): Bardet-Biedl syndrome (ORPHA:110, frequent)
- ADAR: Aicardi-Goutières syndrome (ORPHA:51, frequent)
- COX5A (cytochrome c oxidase subunit 5A): mitochondrial complex IV deficiency, nuclear type 20 (OMIM:619064, 2/2)
- BBS4: Bardet-Biedl syndrome (ORPHA:110, frequent)
- EFL1: Shwachman-Diamond syndrome (ORPHA:811, very rare)
- LAMP2 (lysosome associated membrane protein 2): Danon disease (ORPHA:34587, frequent)
- PHKB: Glycogen storage disease due to liver and muscle phosphorylase kinase deficiency (ORPHA:79240, frequent)
- ERCC4: Cockayne syndrome type 1 (ORPHA:90321, very frequent); XFE progeroid syndrome (OMIM:610965, 1/1)
- CEP290: Bardet-Biedl syndrome (ORPHA:110, frequent)
- DNAJC21: Shwachman-Diamond syndrome (ORPHA:811, very rare); Shwachman-Diamond syndrome 1 (OMIM:260400)
- G6PC1: glycogen storage disease due to glucose-6-phosphatase deficiency type IA (OMIM:232200)
- SLC51A: cholestasis, progressive familial intrahepatic, 6 (OMIM:619484, 1/1)
- SUPT7L: FISCHER-ZIRNSAK PROGEROID SYNDROME (OMIM:621130, 1/1)
- HNF1B: renal cysts and diabetes syndrome (OMIM:137920); 17q12 microdeletion syndrome (ORPHA:261265, occasional); HNF1B-related autosomal dominant tubulointerstitial kidney disease (ORPHA:93111, occasional)
- TTC8: Bardet-Biedl syndrome (ORPHA:110, frequent)
- DPM3 (dolichyl-phosphate mannosyltransferase subunit 3, regulatory): DPM3-CDG (ORPHA:263494, frequent); DPM3-congenital disorder of glycosylation (OMIM:612937, 1/1)
- CALR: Budd-Chiari syndrome (ORPHA:131, frequent)
- NPHP1 (nephrocystin 1): Bardet-Biedl syndrome (ORPHA:110, frequent)
- ACSF3 (acyl-CoA synthetase family member 3): Combined malonic and methylmalonic acidemia (ORPHA:289504, occasional)
- CFAP418: Bardet-Biedl syndrome (ORPHA:110, frequent); bardet-biedl syndrome 21 (OMIM:617406)
- SLC11A1: Cystic fibrosis (ORPHA:586, occasional)
- BBS7 (Bardet-Biedl syndrome 7): Bardet-Biedl syndrome (ORPHA:110, frequent)
- COG4: COG4-CDG (ORPHA:263501, frequent); COG4-congenital disorder of glycosylation (OMIM:613489, 1/1)
- MYH9: MYH9-related syndromic thrombocytopenia (ORPHA:182050, frequent)
- GALT: Classic galactosemia (ORPHA:79239, frequent)
- ACOX1: peroxisomal acyl-CoA oxidase deficiency (OMIM:264470)
- HLA-DQB1: celiac disease (OMIM:212750)
- FHL1: Uruguay faciocardiomusculoskeletal syndrome (OMIM:300280, 1/3)
- TAFAZZIN: Barth syndrome (ORPHA:111, frequent)
- TRMU (tRNA mitochondrial 2-thiouridylase): acute infantile liver failure due to synthesis defect of mtDNA-encoded proteins (OMIM:613070)
- DHDDS: retinitis pigmentosa 59 (OMIM:613861)
- PEX13: peroxisome biogenesis disorder 11A (Zellweger) (OMIM:614883)
- HMOX1: Heme oxygenase-1 deficiency (ORPHA:562509, frequent); Cystic fibrosis (ORPHA:586, occasional)
- COG5: COG5-CDG (ORPHA:263487, occasional)
- AIFM1: Charcot-Marie-Tooth disease X-linked recessive 4 (OMIM:310490, 2/2)
- IL36RN: Generalized pustular psoriasis (ORPHA:247353, occasional)
- RAG2: T-B-NK+  severe combined immunodeficiency due to complete RAG1/2 deficiency (ORPHA:331206, occasional)
- HLA-DQA1: celiac disease (OMIM:212750)
- ALG11: ALG11-CDG (ORPHA:280071, occasional)
- ATM: Ataxia-telangiectasia (ORPHA:100, very frequent)
- OBSCN: Genetic recurrent myoglobinuria (ORPHA:99845, frequent)
- HADHA: mitochondrial trifunctional protein deficiency 1 (OMIM:609015)
- FLT1: Preeclampsia (ORPHA:275555, occasional)
- FBP1: Fructose-1,6-bisphosphatase deficiency (ORPHA:348, occasional)
- GNMT: glycine N-methyltransferase deficiency (OMIM:606664)
- MIF (macrophage migration inhibitory factor): Cystic fibrosis (ORPHA:586, occasional)
- ALAS2: X-linked erythropoietic protoporphyria (OMIM:300752, occasional); X-linked sideroblastic anemia (ORPHA:75563, occasional)
- ERCC8: Cockayne syndrome type 3 (ORPHA:90324, occasional); Cockayne syndrome type 1 (ORPHA:90321, very frequent)
- TYMP: Mitochondrial neurogastrointestinal encephalomyopathy (ORPHA:298, frequent)
- CC2D2A: Joubert syndrome with hepatic defect (ORPHA:1454, very frequent); COACH Syndrome 2 (OMIM:619111, 1/1)
- HELLPAR: HELLP syndrome (ORPHA:244242, obligate)
- EIF2AK3: Wolcott-Rallison syndrome (ORPHA:1667, frequent)
- POLD1 (DNA polymerase delta 1, catalytic subunit): mandibular hypoplasia-deafness-progeroid syndrome (OMIM:615381)
- IARS1: Growth delay-intellectual disability-hepatopathy syndrome (ORPHA:541423, very frequent)
- PALB2: Familial pancreatic carcinoma (ORPHA:1333, occasional)
- CEACAM3: Cystic fibrosis (ORPHA:586, occasional)
- EPG5: neurodevelopmental disorder with parkinsonism or other movement abnormalities (OMIM:621506, 3/3)
- DCDC2: Senior-Boichis syndrome (ORPHA:84081, frequent)
- HSD3B7: Congenital bile acid synthesis defect type 1 (ORPHA:79301, very frequent); congenital bile acid synthesis defect 1 (OMIM:607765)
- ABCB11: progressive familial intrahepatic cholestasis type 3 (OMIM:602347, 2/2); Intrahepatic cholestasis of pregnancy (ORPHA:69665, frequent)
- MRPS16: combined oxidative phosphorylation defect type 2 (OMIM:610498, 1/1)
- GNE: Sialuria (ORPHA:3166, very frequent)
- SRD5A3: SRD5A3-congenital disorder of glycosylation (OMIM:612379, 6/6); SRD5A3-CDG (ORPHA:324737, occasional)
- LHX1: 17q12 microdeletion syndrome (ORPHA:261265, occasional)
- PHKA2 (phosphorylase kinase regulatory subunit alpha 2): Glycogen storage disease due to liver phosphorylase kinase deficiency (ORPHA:264580, very frequent); glycogen storage disease IXa1 (OMIM:306000)
- BMP2: hemochromatosis type 1 (OMIM:235200)
- KIF23: Congenital dyserythropoietic anemia type III (ORPHA:98870, occasional)
- ABCB4: progressive familial intrahepatic cholestasis type 3 (OMIM:602347, 2/2); Low phospholipid-associated cholelithiasis (ORPHA:69663, frequent); Intrahepatic cholestasis of pregnancy (ORPHA:69665, frequent); 1 more
- ATP7B: Wilson disease (ORPHA:905, very frequent)
- PPOX: Variegate porphyria (ORPHA:79473, occasional)
- FAH: tyrosinemia type I (OMIM:276700)
- COG2: congenital disorder of glycosylation, type IIq (OMIM:617395, 1/1)
- MTTP: Abetalipoproteinemia (ORPHA:14, occasional)
- BRCA1: Familial pancreatic carcinoma (ORPHA:1333, occasional)
- SLC25A15: Hyperornithinemia-hyperammonemia-homocitrullinuria syndrome (ORPHA:415, frequent)
- CEACAM6: Cystic fibrosis (ORPHA:586, occasional)
- BSCL2: congenital generalized lipodystrophy type 2 (OMIM:269700)
- HSPB8: myopathy, myofibrillar, 13, with rimmed vacuoles (OMIM:621078, 1/1)
- FOXP3: Immune dysregulation-polyendocrinopathy-enteropathy-X-linked syndrome (ORPHA:37042, occasional)
- SEMA4D: Primary sclerosing cholangitis (ORPHA:171, frequent)
- SLC26A9: Cystic fibrosis (ORPHA:586, occasional)
- MLIP: myopathy with myalgia, increased serum creatine kinase, and with or without episodic rhabdomyolysis 1 (OMIM:620138, 1/1)
- GSTM3: Cystic fibrosis (ORPHA:586, occasional)
- RBCK1: polyglucosan body myopathy 1 with or without immunodeficiency (OMIM:615895, occasional)
- B4GALT1: B4GALT1-CDG (ORPHA:79332, frequent)
- STOX1: Preeclampsia (ORPHA:275555, occasional)
- MICU1 (mitochondrial calcium uptake 1): proximal myopathy with extrapyramidal signs (OMIM:615673, 12/12)
- RNU6ATAC: Mendez-Johnson immunoneurologic syndrome (OMIM:621585, 1/1)
- FARSA: Rajab interstitial lung disease with brain calcifications 2 (OMIM:619013, 1/1)
- SERAC1: MEGDEL syndrome (ORPHA:352328, occasional)
- ABCD3: congenital bile acid synthesis defect 5 (OMIM:616278, 1/1)
- DNAJC19: Dilated cardiomyopathy with ataxia (ORPHA:66634, frequent)
- STX11: Familial hemophagocytic lymphohistiocytosis (ORPHA:540, very frequent)
- SAR1B: Chylomicron retention disease (ORPHA:71, very frequent)
- SH2B1: Severe early-onset obesity-insulin resistance syndrome due to SH2B1 deficiency (ORPHA:329249)
- BBS12: Bardet-Biedl syndrome (ORPHA:110, frequent)
- STXBP2: Familial hemophagocytic lymphohistiocytosis (ORPHA:540, very frequent)
- CLCA4 (chloride channel accessory 4): Cystic fibrosis (ORPHA:586, occasional)
- SLC22A5: Systemic primary carnitine deficiency (ORPHA:158, very frequent)
- ADA2: deficiency of adenosine deaminase 2 (OMIM:615688, 5/5)
- SLC37A4: glycogen storage disease Ib (OMIM:232220); congenital disorder of glycosylation, type IIw (OMIM:619525, 1/1)
- ARID2: Coffin-Siris syndrome 6 (OMIM:617808, 1/1)
- COX16 (cytochrome c oxidase assembly factor COX16): mitochondrial complex IV deficiency, nuclear type 22 (OMIM:619355, 2/2)
- BBS9: Bardet-Biedl syndrome (ORPHA:110, frequent)
- UNC13D (unc-13 homolog D): Familial hemophagocytic lymphohistiocytosis (ORPHA:540, very frequent)
- SPTBN1: developmental delay, impaired speech, and behavioral abnormalities (OMIM:619475, 1/29)
- MICOS13: combined oxidative phosphorylation deficiency 37 (OMIM:618329, 3/3)
- SAMHD1: Aicardi-Goutières syndrome (ORPHA:51, frequent)
- NGLY1: Alacrimia-choreoathetosis-liver dysfunction syndrome (ORPHA:404454, frequent); congenital disorder of deglycosylation 1 (OMIM:615273, 8/11)
- OFD1: Orofaciodigital syndrome type 1 (ORPHA:2750, occasional)
- CFH (complement factor H): HELLP syndrome (ORPHA:244242, obligate)
- VIPAS39: arthrogryposis, renal dysfunction, and cholestasis 2 (OMIM:613404)
- PGM1: PGM1-congenital disorder of glycosylation (OMIM:614921, 21/21)
- GDF2: telangiectasia, hereditary hemorrhagic, type 5 (OMIM:615506, 1/3)
- CPT2: Carnitine Palmitoyltransferase II Deficiency, Infantile (OMIM:600649); carnitine palmitoyl transferase II deficiency, neonatal form (OMIM:608836); Carnitine palmitoyl transferase II deficiency, severe infantile form (ORPHA:228305, occasional)
- KCNN4: Cystic fibrosis (ORPHA:586, occasional)
- TGFB1: Cystic fibrosis (ORPHA:586, occasional)
- ABCG5: Sitosterolemia (ORPHA:2882, frequent)
- LYST (lysosomal trafficking regulator): Chédiak-Higashi syndrome (ORPHA:167, occasional)
- SCLT1: Bardet-Biedl syndrome (ORPHA:110, frequent)
- TP53: Familial pancreatic carcinoma (ORPHA:1333, occasional)
- ACADM: Medium chain acyl-CoA dehydrogenase deficiency (ORPHA:42, occasional); medium chain acyl-CoA dehydrogenase deficiency (OMIM:201450)
- RPGRIP1L: Joubert syndrome with hepatic defect (ORPHA:1454, very frequent)
- SDCCAG8: Bardet-Biedl syndrome (ORPHA:110, frequent)
- SLC7A7: Lysinuric protein intolerance (ORPHA:470, frequent)
- STX1A: Cystic fibrosis (ORPHA:586, occasional)
- IER3IP1: microcephaly, epilepsy, and diabetes syndrome 1 (OMIM:614231, occasional)
- MST1: Primary sclerosing cholangitis (ORPHA:171, frequent)
- DPM1 (dolichyl-phosphate mannosyltransferase subunit 1, catalytic): congenital disorder of glycosylation type 1E (OMIM:608799, 20/20); DPM1-CDG (ORPHA:79322, frequent)
- GFM1: Hepatoencephalopathy due to combined oxidative phosphorylation defect type 1 (ORPHA:137681, occasional)
- LDHA (lactate dehydrogenase A): Glycogen storage disease due to lactate dehydrogenase M-subunit deficiency (ORPHA:284426, occasional)
- RNF220 (ring finger protein 220): leukodystrophy, hypomyelinating, 23, with ataxia, deafness, liver dysfunction, and dilated cardiomyopathy (OMIM:619688, 8/8)
- SLC35A2: SLC35A2-CDG (ORPHA:356961, frequent)
- TRIM32: Bardet-Biedl syndrome (ORPHA:110, frequent)
- BRCA2: Familial pancreatic carcinoma (ORPHA:1333, occasional)
- AP1B1 (adaptor related protein complex 1 subunit beta 1): ichthyosiform erythroderma, corneal involvement, and hearing loss (OMIM:242150, 1/3)
- INPP5E: Joubert syndrome with hepatic defect (ORPHA:1454, very frequent)
- HAMP: hemochromatosis type 2B (OMIM:613313); HJV or HAMP-related hemochromatosis (ORPHA:79230, frequent)
- IFT74 (intraflagellar transport 74): Bardet-Biedl syndrome (ORPHA:110, frequent)
- ASL (argininosuccinate lyase): Argininosuccinic aciduria (ORPHA:23, frequent)
- ALDOB: hereditary fructose intolerance (OMIM:229600)
- SERPINA1: Alpha-1-antitrypsin deficiency (ORPHA:60, frequent); Cystic fibrosis (ORPHA:586, occasional); alpha 1-antitrypsin deficiency (OMIM:613490)
- SBDS: Shwachman-Diamond syndrome (ORPHA:811, very rare); Shwachman-Diamond syndrome 1 (OMIM:260400)
- PRIM1: primordial dwarfism-immunodeficiency-lipodystrophy syndrome (OMIM:620005, 2/5)
- JAG1: Alagille syndrome due to a JAG1 point mutation (OMIM:118450, 1/1)
- IFT172: Bardet-Biedl syndrome (ORPHA:110, frequent); Bardet-Biedl syndrome 20 (OMIM:619471, 2/2)
- JAK2: Budd-Chiari syndrome (ORPHA:131, frequent)
- USP18: pseudo-TORCH syndrome 2 (OMIM:617397, 1/5)
- DPAGT1: DPAGT1-CDG (ORPHA:86309, frequent); DPAGT1-congenital disorder of glycosylation (OMIM:608093, occasional)
- OCLN: pseudo-TORCH syndrome 1 (OMIM:251290)
- GPR35: Primary sclerosing cholangitis (ORPHA:171, frequent)
- ERCC6: Cockayne syndrome type 3 (ORPHA:90324, occasional); Cockayne syndrome type 1 (ORPHA:90321, very frequent)
- PSMB8: proteasome-associated autoinflammatory syndrome 1 (OMIM:256040, 8/9)
- CPT1A: Carnitine palmitoyl transferase 1A deficiency (ORPHA:156, very frequent); carnitine palmitoyl transferase 1A deficiency (OMIM:255120)
- RINT1: infantile liver failure syndrome 3 (OMIM:618641)
- DPM2: congenital muscular dystrophy with intellectual disability and severe epilepsy (OMIM:615042); Congenital muscular dystrophy with intellectual disability and severe epilepsy (ORPHA:329178, occasional)
- LIPT1: lipoyl transferase 1 deficiency (OMIM:616299)
- COG8: COG8-CDG (ORPHA:95428, occasional); COG8-congenital disorder of glycosylation (OMIM:611182, 2/2)
- MTX2: mandibuloacral dysplasia progeroid syndrome (OMIM:619127, 3/7)
- MRPS28: combined oxidative phosphorylation deficiency 47 (OMIM:618958, 1/1)
- ARL6: Bardet-Biedl syndrome (ORPHA:110, frequent)
- F5: Budd-Chiari syndrome (ORPHA:131, frequent)
- NR1H4: Intrahepatic cholestasis of pregnancy (ORPHA:69665, frequent)
- ATP8B1: progressive familial intrahepatic cholestasis type 3 (OMIM:602347, 2/2); Intrahepatic cholestasis of pregnancy (ORPHA:69665, frequent); cholestasis, intrahepatic, of pregnancy, 1 (OMIM:147480)
- AGL: glycogen storage disease III (OMIM:232400)
- ASAH1: Farber disease (ORPHA:333, very rare)
- PCYT1A: Congenital Generalized Lipodystrophy Type 5 (OMIM:620680, 1/1)
- RNASEH2B (ribonuclease H2 subunit B): Aicardi-Goutières syndrome (ORPHA:51, frequent)
- BBS2 (Bardet-Biedl syndrome 2): Bardet-Biedl syndrome (ORPHA:110, frequent)
- PTCRA: immunodeficiency 126, susceptibility to (OMIM:620931, 1/1)
- HLA-B (major histocompatibility complex, class I, B): Stevens-Johnson syndrome (ORPHA:36426, occasional)
- SLC25A20: Carnitine-acylcarnitine translocase deficiency (ORPHA:159, very frequent); carnitine-acylcarnitine translocase deficiency (OMIM:212138)
- GIMAP5: portal hypertension, noncirrhotic, 2 (OMIM:619463)
- CORIN: Preeclampsia (ORPHA:275555, occasional)
- MKS1: Bardet-Biedl syndrome (ORPHA:110, frequent)
- PALLD: Familial pancreatic carcinoma (ORPHA:1333, occasional)
- POLG2: progressive external ophthalmoplegia with mitochondrial DNA deletions, autosomal dominant 4 (OMIM:610131, occasional); Autosomal dominant progressive external ophthalmoplegia (ORPHA:254892, very rare)
- PMM2: PMM2-congenital disorder of glycosylation (OMIM:212065); PMM2-CDG (ORPHA:79318, occasional)
- TANGO2: Recurrent metabolic encephalomyopathic crises-rhabdomyolysis-cardiac arrhythmia-intellectual disability syndrome (ORPHA:480864, frequent)
- GCLC (glutamate-cysteine ligase catalytic subunit): Cystic fibrosis (ORPHA:586, occasional)
- PSMB4: proteasome-associated autoinflammatory syndrome 3 (OMIM:617591)
- PYGL: glycogen storage disease VI (OMIM:232700, 4/4); Glycogen storage disease due to liver glycogen phosphorylase deficiency (ORPHA:369, frequent)
- BICRA: Coffin-Siris syndrome 12 (OMIM:619325, 1/12)
- SMPD1 (sphingomyelin phosphodiesterase 1): Chronic neurovisceral acid sphingomyelinase deficiency (ORPHA:618891, frequent); Infantile neurovisceral acid sphingomyelinase deficiency (ORPHA:77292, very frequent)
- SLC30A10: Cirrhosis-dystonia-polycythemia-hypermanganesemia syndrome (ORPHA:309854, frequent); cirrhosis - dystonia - polycythemia - hypermanganesemia syndrome (OMIM:613280)
- HADH: Hyperinsulinism due to short chain 3-hydroxylacyl-CoA dehydrogenase deficiency (ORPHA:71212, very frequent)
- CD46: HELLP syndrome (ORPHA:244242, obligate)
- SLC25A13: Neonatal intrahepatic cholestasis due to citrin deficiency (ORPHA:247598, frequent); Citrullinemia type II (ORPHA:247585, frequent)
- ATRX: Neuroendocrine tumor of stomach (ORPHA:100075, occasional)
- ALG8 (ALG8 alpha-1,3-glucosyltransferase): ALG8-CDG (ORPHA:79325, frequent)
- TFAM: mitochondrial DNA depletion syndrome 15 (hepatocerebral type) (OMIM:617156, 2/2)
- ALG12 (ALG12 alpha-1,6-mannosyltransferase): ALG12-CDG (ORPHA:79324, occasional)
- PRF1: familial hemophagocytic lymphohistiocytosis 2 (OMIM:603553, 3/3); Familial hemophagocytic lymphohistiocytosis (ORPHA:540, very frequent)
- TRAPPC11: autosomal recessive limb-girdle muscular dystrophy type R18 (OMIM:615356, occasional); TRAPPC11-related limb-girdle muscular dystrophy R18 (ORPHA:369840, frequent)
- RRM2B: Mitochondrial neurogastrointestinal encephalomyopathy (ORPHA:298, frequent); Autosomal dominant progressive external ophthalmoplegia (ORPHA:254892, very rare)
- SLC6A14: Cystic fibrosis (ORPHA:586, occasional)
- TREX1: retinal vasculopathy with cerebral leukoencephalopathy and systemic manifestations (OMIM:192315); Aicardi-Goutières syndrome (ORPHA:51, frequent); Aicardi-Goutieres syndrome 1 (OMIM:225750, 6/19)
- MTM1: X-linked myotubular myopathy (OMIM:310400, 6/45)
- HMGCS2: 3-hydroxy-3-methylglutaryl-CoA synthase deficiency (OMIM:605911, 13/16)
- PNPLA2: neutral lipid storage myopathy (OMIM:610717, 3/3); Neutral lipid storage disease with myopathy (ORPHA:98908, frequent)

Genes in whose patients this phenotype was looked for and not seen (6):
- HPD (4-hydroxyphenylpyruvate dioxygenase): tyrosinemia type III (OMIM:276710, 0/5)
- STAB1 (stabilin 1): isolated hyperferritinemia (OMIM:620729, 0/12)
- GGCX (gamma-glutamyl carboxylase): vitamin K-dependent clotting factors, combined deficiency of, type 1 (OMIM:277450, 0/4)
- UGT1A1 (UDP glucuronosyltransferase family 1 member A1): Gilbert syndrome (OMIM:143500, 0/20); Crigler-Najjar syndrome type 2 (OMIM:606785, 0/7); Crigler-Najjar syndrome type 1 (OMIM:218800, 0/1)
- COQ4 (coenzyme Q4): neonatal encephalomyopathy-cardiomyopathy-respiratory distress syndrome (OMIM:616276, 0/5)
- HACD1 (3-hydroxyacyl-CoA dehydratase 1): congenital myopathy 11 (OMIM:619967, 0/8)

Further genes annotated to more specific terms (72):
CAV3, PCK1, RC3H1, HADHB, NAXD, MRPL3, WRN, PIGL, SLC51B, SCO1, IL27RA, OCRL, TMEM165, APOB, PEX2, XK, KIF12, MOGS, PKHD1, MRPL44, PSKH1, TKFC, SLC2A2, DPYS, APOE,
LYN, MRPS2, PRKCD, HMGCR, NEK8, WDR83OS, SC5D, BCAT2, RRAGC, LMNA, GBA1, DEF6, NFS1, CYP7B1, ADK, LYRM4, TRMT10C, MYO5B, SEMA7A, ALG6, BAAT, VPS13A, EARS2, VPS50, NPHP3,
PEX14, ALDOA, MARS1, RRM1, DOCK2, GAA, PACSIN3, UQCRB, FADD, LARGE1, STAT2, IFT56, NSMCE2, PEX1, PEPD, KLF1, PSMB9, LIPA, USP53, PEX16, UBR1, PCK2
